PRMT3
Homo sapiens, Enrichr library Enrichr Submissions TF-Gene Coocurrence

Set type: genes that most often occur with a transcription factor in gene lists submitted by users
Resource: http://amp.pharm.mssm.edu/Enrichr

Genes (299):
ABCE1, ACTL6A, AGPAT5, AMD1, ANLN, ANXA2, ASNS, ASPM, ATAD2, ATIC, AURKA, AURKB, BHLHE40, BIRC5, BLM, BOP1, BRIX1, BUB1, BUB1B, BYSL, BZW2, C1QBP, CACYBP, CAD, CCDC86,
CCNA2, CCNB1, CCND1, CCT2, CCT3, CCT5, CCT6A, CD44, CDC20, CDC25A, CDC45, CDC6, CDC7, CDCA5, CDCA7, CDCA8, CDK1, CDK4, CDK6, CDKN3, CDT1, CELSR1, CENPA, CENPF, CENPK,
CEP55, CHEK1, CHEK2, CHORDC1, CISD2, CKS1B, CKS2, CMSS1, CSE1L, CTDSP2, CTPS1, DCTPP1, DDIT4, DDR2, DDX18, DDX21, DDX39A, DEK, DHX15, DIMT1, DKC1, DLGAP5, DNMT1, DNPEP, DTL,
DUSP6, DUT, EBNA1BP2, ECT2, EEF1E1, EGR1, EMG1, EPRS1, EXO1, EXOSC2, EXOSC8, EZH2, FANCA, FANCI, FARSB, FBL, FEN1, FKBP4, FKBP5, G3BP1, GAR1, GARS1, GART, GEMIN5, GINS2,
GMNN, GNL3, GPATCH4, GTPBP4, HEATR1, HELLS, HMGA1, HMGB2, HMMR, HNRNPAB, HNRNPD, HOOK1, HOOK2, HPRT1, HSP90AA1, HSP90AB1, HSPA8, HSPA9, HSPD1, HSPE1, HSPH1, IARS1, IFRD2, IMPDH2, IPO5,
ITM2C, JUN, KIF11, KIF14, KIF20A, KIF23, KIF2C, KNTC1, KPNA2, KPNB1, LBR, LDHA, LMNB1, LRIG1, LRP8, LYAR, MAD2L1, MAK16, MCM10, MCM2, MCM3, MCM4, MCM5, MCM6, MCM7,
MELK, MKI67, MLF2, MRPL3, MRPS12, MRPS7, MRTO4, MSH2, MSH6, MTHFD1, MTHFD1L, MTHFD2, MYBBP1A, MYC, NAA15, NAP1L1, NASP, NAT10, NCAPG, NCOA3, NDC1, NDC80, NDUFAF4, NIFK, NIP7,
NME1, NOC3L, NOL11, NOL6, NOLC1, NOP16, NOP2, NOP56, NOP58, NPM1, NPM3, NSUN2, NUCLEOLIN, NUP107, NUSAP1, ODC1, PA2G4, PAICS, PAK1IP1, PARP1, PBK, PCDHB16, PCNA, PDPK1, PDSS1,
PFAS, PHGDH, PITRM1, PKN1, PLK1, PNO1, POLE2, POLR1B, POLR1G, POLR2D, POPDC1, PPA1, PPAT, PPIF, PPIL1, PRC1, PRIM1, PRMT1, PRMT5, PRNP, PSAT1, PSMD14, PSMG1, PTTG1, PUS7,
PXDN, RACGAP1, RAD51AP1, RAN, RANBP1, RCC1, RFC3, RFC4, RFC5, RPF2, RPP40, RRM1, RRM2, RRP12, RRP15, RRP1B, RRS1, RSL1D1, RUVBL1, SEH1L, SERBP1, SERPINB8, SET, SGK1, SLC16A1,
SLC1A5, SLC20A1, SLC7A1, SLC7A5, SMC2, SMC4, SNRPA1, SNRPD1, SOAT2, SPDL1, SRM, SRSF1, SRSF7, STIP1, SYNCRIP, TARS1, TFAM, TFRC, TIPIN, TMEM97, TMPO, TOMM40, TOP2A, TPX2, TRAF3,
TRIP13, TSR1, TTC27, TTF2, TTK, TUBA1B, TUBB, TXNRD1, TYMS, UBE2C, UBE2T, UCHL5, UCK2, UHRF1, UNG, USP1, UTP18, UTP20, UTP4, VRK1, WDR12, WDR43, WDR75, XPOT
